ZSCAN2 (Homo sapiens): relations recorded in curated interaction databases

ZSCAN2 interacts with HDAC8 (IntAct/BioGRID) [PMID 23752268]; HNF4A (BIND) [PMID 14988562]; KIF20A (BioGRID) [PMID 31586073]; NOTCH2 (BioGRID) [PMID 33961781]; PNMA8A (BioGRID) [PMID 33961781]; TIMM50 (BioGRID) [PMID 33961781]; UQCRHL (IntAct/BioGRID) [PMID 30021884]; ZRANB1 (BioGRID) [PMID 35944360].